regulation of sodium ion transport
Homo sapiens, Harmonizome dataset GO Biological Process Annotations 2015

Any process that modulates the frequency, rate or extent of the directed movement of sodium ions (Na+) into, out of or within a cell, or between cells, by means of some agent such as a transporter or pore. (Gene Ontology, GO_0002028)

Link: http://amigo.geneontology.org/amigo/term/GO:0002028
Set type: biological process

Genes (64):
SCN5A, CAMK2D, FXYD1, FXYD2, COMMD1, ADRB2, FXYD7, PER1, ATP1B2, ANK3, DRD4, TGFB1, P2RX4, ATP1B3, GLRX, AKT1, CAV3, SCN3B, FXYD3, BPIFA1, RANGRF, NKX2-5, CNTN1, P2RX7, DMD,
SCN4B, DLG1, PKP2, CNKSR3, NOS3, SCN2B, FXYD5, SPTBN4, WNK3, DRD3, SCN1B, STOM, WNK2, FXYD4, FGF14, PTPN3, IKBKB, GPD1L, DRD2, TESC, ACTN4, SERPINE2, PRKCE, ATP1A1, CHP1,
NEDD4L, AHCYL1, YWHAH, NOS1, ATP1A2, NHERF1, NEDD4, SLC9A1, ATP2B4, ATP1B1, UTRN, FGF12, PRSS8, SNTA1
